Gene list: MP_ABNORMAL_LACRIMAL_APPARATUS_MORPHOLOGY
Species: Mus musculus
Database: MSigDB 2026.2.Mm, Mammalian Phenotype Ontology
Description: any structural anomaly of the network of orbital structures of the eye that secrete and drain tears from the surface of the eyeball into the nasal cavity; these parts include the lacrimal glands, lacrimal lake, lacrimal ducts, lacrimal canals, lacrimal sacs, nasolacrimal ducts, and lacrimal puncta
Exact source: MP:0008968

Members (22):
Kat6b Aldh1a3 Ndst1 Sirt1 Cftr Otx1 Pax6 Fign Ncdn Prlr Id3 Fgfr2 Ccr7 Trp63 Foxc1 E2f1 Aqp5 Fgf10 Vsx2 Six1 Fas Pitx3
